GO term: Dom34-Hbs1 complex
Species: Macaca mulatta
Database: Gene Ontology annotations
Description: A protein complex consisting of one subunit known as Dom34 or Pelota that has similarity to translation termination factor eRF1, and another subunit, Hbs1, that is a GTPase with similarity to translation termination factor eRF3. The Dom34-Hbs1 complex has a role in cotranslational mRNA quality control by promoting ribosomal subunit dissociation and peptidyl-tRNA release when translation is stalled, facilitating no-go decay and nonstop decay.
Identifier: GO:1990533
Synonyms: Dom34:Hbs1 complex
Parent terms: is a protein-containing complex
Aspect: cellular component
Evidence codes: IBA biological aspect of ancestor; IEA electronic annotation

Genes annotated directly (2):
- HBS1L (HBS1 like translational GTPase): part of, IEA
- PELO (pelota mRNA surveillance and ribosome rescue factor): part of, IBA; IEA
